Organism: Sus scrofa
Source: Gene Ontology annotations
Aspect: cellular component
Evidence codes: IEA electronic annotation

Genes annotated directly (3):
- ANKS4B (ankyrin repeat and sterile alpha motif domain containing 4B): is active in, IEA
- USH2A (usherin): located in, IEA
- WHRN (whirlin): located in, IEA

GO term: stereocilia ankle link
A stereocilia coupling link that is composed of a fine filament present in developing stereocilia that couples the bases of individual stereocilia to one another. They are not present in mature stereocilia.
Identifier: GO:0002141
Parent terms: is a stereocilia coupling link
Child terms with annotated genes: stereocilia ankle link complex (1)
